Transcription factor: ZNF337 (zinc finger protein 337)
Species: Homo sapiens
Database: ChEA3 tissue library, lung
Content: genes co-expressed with the factor in samples of this tissue

Co-expressed genes (300):
AGAP5, ZNF512, AGAP6, AGAP4, ZNF518A, RPL13P6, RPS21P4, RP11-250H24.2, RP4-777O23.3, RP11-419C5.2, CELF6, CCDC197, RP11-106M3.2, RP11-141C7.2, SNX18P26, PPIEL, ATE1OSP, RPL23AP52, AC009120.3, AC073464.7, NEURL4, BMS1P3, CDK3, RP11-295P9.13, NUP210P3,
RP11-392E22.5, AC010642.2, RP11-508N22.9, NCAPGP2, XX-FW81066F1.2, RPL23AP34, ULK4P2, AGAP13P, RP13-210D15.4, MED28P8, CAPN3, OR10AB1P, RNF2P1, RP11-369J21.13, AGAP10P, AC131097.4, FXYD6-FXYD2, RP11-157L3.6, OR8T1P, AC005779.2, RP11-481L19.3, BMS1P4, NR2E3, CYP4A26P, RP11-848G14.2,
CCL27, OR5BK1P, GRIFIN, OR2A42, CLDN34, RP11-84A14.6, RP11-481L19.2, DEFB109B, RP11-402G3.5, TRIM26BP, RP13-228J13.10, AF011889.5, RP11-741G21.1, RP11-303G3.6, IFITM4P, OR5BT1P, GPR79P, IMPA1P1, OR5E1P, BCRP1, CYP4F25P, RP11-266K4.1, AC007272.3, CTD-2285G11.1, RP11-131M6.1,
OR2A1, RP11-586K12.13, UBE2L2, RP11-1281K21.2, CYP2G1P, BMS1P2, LGALS9DP, RP5-1173I20.1, LA16C-60H5.7, PLGLA, RP11-182J1.14, CTC-312O10.2, RP11-100G15.12, FAM238A, PFN1P4, RP11-23J9.7, RP1-172H20.4, RP11-690I21.3, HCG22, AC007875.2, OR6U2P, RAB40A, KRT18P60, PCBP2, DEFB109A,
RP11-672F9.1, RP11-727A23.8, RP11-551L14.8, OR52H2P, KCNJ13, AC055876.1, PTP4A1P6, C14orf180, MRPL35P3, FAM91A1, SAPCD1, AC004381.8, TAS2R12P, RP11-1280N14.3, RP11-403P17.5, RP3-511B24.5, NIPA2P1, RP11-576N17.3, CTC-250P20.2, AC090774.2, PDE4DIPP4, MC1R, CDRT15, AC007283.4, FAM74A3,
PDZK1P1, BMS1P21, AL450992.6, RP13-210D15.9, SPINK7, RP5-937E21.8, RBBP4P2, KIAA0040, FAM25BP, ZFP92, RP11-403I13.9, CCDC196, DPYS, RP11-231C14.6, ENPP7P5, AC010547.9, BMS1P7, ETDB, GPAA1P1, ENPP7P7, OR5BA1P, REG3G, COX7BP2, RP11-403I13.4, RP11-113C12.4,
BP-2171C21.2, RP11-644F5.15, OR6E1P, SIGLEC22P, RP11-15B24.3, PGBD4P3, OR52V1P, RP11-613H2.1, CSPG4P5, MBL3P, RP11-477J21.2, PARGP1, RP11-368M16.7, ENPP7P4, GOLGA8M, OR7E101P, GS1-124K5.8, ANKRD20A17P, FAM25A, AC213203.1, RP11-346J10.2, RP11-795F19.5, RP11-697N18.3, VENTXP6, RP11-752G15.4,
DEFB109D, YTHDF3, CTD-2649C14.1, RP11-382B18.5, LAP3, HMGN2P28, PFN1P6, RP11-506K19.1, RP4-665N4.4, RP11-702H23.2, RP11-192N10.2, OOSP1, PGAM2, SPATA20P1, FAM151A, KRT8P47, AC093063.2, CYP4F60P, LY6L, RP4-614O4.11, GAPDHS, RHOXF1P1, CYP4F24P, CYP4F35P, PFN1P8,
RP13-644M16.4, CCDC183, CADM3, RP11-274B21.13, AC018804.6, RP11-686G8.1, RP11-645C24.4, ZBTB45P1, RP11-440I14.4, CCDC150P1, ACSM5P1, RP11-166N6.3, RP11-184J23.2, RP11-605P22.1, KRTAP5-2, RP11-343C2.9, GLUD1P6, DRICH1, CTC-527H23.1, BEND3P3, RP11-123K3.4, FOXS1, ANKRD62P1, OR56B4, TDH,
RP11-402G3.3, UGT2B10, RBP5, CCM2L, PPP1R9B, PPP1R2P4, PCBP2P1, AC073135.8, CICP6, LINC02881, RP11-343C2.7, ULK4P3, RNF186, ACKR5, NUTM2A, FDPSP7, ITIH4, GFOD3P, CTD-2104P17.1, CYP4F29P, AGAP9, RP11-505K9.4, AC243587.1, HMGN2P5, PLGLB2,
RSU1P3, TSSK2, ADAM21, DPPA2P4, RP11-23J9.6, CR848007.2, PFN1P3, RP11-346M5.1, RPL23AP51, UHRF2P1, AC006116.20, AC027682.1, AQP2, RP11-248C1.3, RP13-33H18.1, RP11-756A22.7, PDXDC2P, TUBA3D, CTD-2313N18.7, HMGN2P35, GLUD1P2, IGHE, RP11-986G18.3, CDRT15P1, RP11-1305N21.3,
RP11-322N21.2, TUBA3E, MRPS6P2, AC114737.3, ULK4P1, TSSK1B, CICP14, CLCP1, THBS3, OR2C3, AC005041.11, ENDOU, CLEC19A, SMIM10L2B, SULT1A3, RP11-342A23.1, SMG1P6, RP11-360D2.1, TNNI3K, AC007389.1, ALX3, TMED11P, ZCCHC18, GPR146, LMNTD2
